Organism: Homo sapiens
Source: Harmonizome dataset GO Molecular Function Annotations 2023
Set type: molecular function
Association: gene-molecular function associations from curated gene annotations
Measurement: association by literature curation

Genes (8):
- CCR1 (C-C motif chemokine receptor 1)
- CCR7 (C-C motif chemokine receptor 7)
- CCR3 (C-C motif chemokine receptor 3)
- ACKR1 (atypical chemokine receptor 1 (Duffy blood group))
- ZFP36 (ZFP36 zinc finger CCCH-type)
- CCR6 (C-C motif chemokine receptor 6)
- CCR5 (C-C motif chemokine receptor 5)
- CXCR4 (C-X-C motif chemokine receptor 4)

Set: C-C chemokine binding
Interacting selectively and non-covalently with a C-C chemokine; C-C chemokines do not have an amino acid between the first two cysteines of the characteristic four-cysteine motif. (Gene Ontology, GO_0019957)
Link: http://amigo.geneontology.org/amigo/term/GO:0019957
